Organism: Xenopus tropicalis
Source: Alliance of Genome Resources disease annotations
Evidence codes: IEA electronic annotation

Associated genes (2):
- mhc1-uaa (major histocompatibility complex, class I, UA alpha chain): implicated via orthology, IEA based on HLA-C (Hsa)
- mhc1-uca (major histocompatibility complex, class 1, UC alpha chain): implicated via orthology, IEA based on HLA-C (Hsa)

Disease: psoriasis 1
A psoriasis that has material basis in variation in the HLA-C gene on chromosome 6p21.33.
Identifier: DOID:0111286
Synonyms: PSORIASIS 1, SUSCEPTIBILITY TO; Psoriasis Susceptibility 1; PSORS1
Parent terms: is a psoriasis
